microRNA set: placenta development (GO:0001890)
Species: Mus musculus
Database: miEAA, GO Annotations indirect mature

microRNAs (93):
mmu-miR-344e-3p, mmu-miR-297a-5p, mmu-miR-599, mmu-miR-434-5p, mmu-miR-362-3p, mmu-miR-1894-3p, mmu-miR-1943-5p, mmu-miR-329-3p, mmu-miR-5134-5p, mmu-miR-297c-5p, mmu-miR-17-5p, mmu-miR-30b-5p, mmu-miR-3470b, mmu-miR-495-3p, mmu-miR-541-5p, mmu-miR-434-3p, mmu-miR-30a-5p, mmu-miR-539-5p, mmu-miR-340-5p, mmu-miR-466n-3p, mmu-miR-467f, mmu-miR-320-3p, mmu-miR-743a-3p, mmu-miR-425-5p, mmu-miR-743b-3p,
mmu-miR-362-5p, mmu-miR-503-5p, mmu-miR-200c-3p, mmu-let-7b-5p, mmu-miR-466k, mmu-miR-136-5p, mmu-miR-6908-3p, mmu-miR-433-3p, mmu-miR-544-3p, mmu-miR-669m-3p, mmu-miR-3572-3p, mmu-miR-200b-3p, mmu-miR-34b-5p, mmu-miR-1954, mmu-miR-1942, mmu-miR-9-5p, mmu-miR-384-5p, mmu-miR-125b-2-3p, mmu-miR-433-5p, mmu-miR-124-3p, mmu-miR-224-5p, mmu-miR-466i-3p, mmu-miR-324-3p, mmu-miR-221-3p, mmu-miR-223-3p,
mmu-miR-30c-5p, mmu-miR-344d-3p, mmu-miR-30d-5p, mmu-miR-127-3p, mmu-miR-146a-5p, mmu-miR-7b-5p, mmu-miR-1199-5p, mmu-miR-20a-5p, mmu-miR-297b-5p, mmu-miR-343, mmu-miR-669c-3p, mmu-miR-1a-3p, mmu-miR-30e-5p, mmu-miR-1970, mmu-miR-511-3p, mmu-miR-222-3p, mmu-miR-466c-5p, mmu-miR-466d-5p, mmu-miR-466i-5p, mmu-miR-466b-5p, mmu-miR-106b-5p, mmu-miR-3089-5p, mmu-miR-466q, mmu-miR-31-5p, mmu-miR-3473c,
mmu-miR-3091-5p, mmu-miR-1195, mmu-miR-27a-3p, mmu-miR-3069-5p, mmu-miR-410-3p, mmu-miR-431-5p, mmu-miR-466l-5p, mmu-miR-1192, mmu-miR-24-3p, mmu-miR-23b-3p, mmu-miR-141-3p, mmu-miR-706, mmu-miR-466o-5p, mmu-miR-27b-3p, mmu-miR-148a-3p, mmu-miR-875-3p, mmu-miR-466f-3p, mmu-miR-139-5p
